Organism: Homo sapiens
Source: ChEA3 tissue library, lymphatic
Content: genes co-expressed with the factor in samples of this tissue

Co-expressed genes (300):
OR9A4, OR56A4, OR8H2, OR14I1, STRA8, OR6V1, OR9G9, PRAMEF6, ROS1, HTR3D, OR2A12, OBP2A, OR10J3, GCM2, GJA8, POM121L2, MUC12, SPATA31A3, OR51A4, CGB2, CYP2A13, SPANXN5, TRIM64DP, DEFB119, OR4K8P,
RP11-332P22.2, OR1S2, OR1D2, OR8U3, OR1J4, PRSS37, MC3R, SPPL2C, OR1I1, ZNF804B, NPY4R, PRSS54, OR6C75, PRAMEF25, DYTN, GPR50, NLRP13, UMOD, TBC1D21, OR6K6, HTR1A, OR1N2, ELSPBP1, KRT76, MUC7,
SLC22A6, OR7C2, ZAN, OR2G2, MBD3L3, MUC2, CATSPER4, OR2A14, CT47A12, OR4S1, SUN5, HNRNPCL3, NCAN, GABRR1, OR10G3, BPIFC, TBX22, OR51A2, NPSR1, CATSPERD, OR51L1, KRT39, WDR87, OR2F2, CFAP65,
SPATA31F1, LCN9, OR6B2, CNGA3, RHO, SPATA31D3, OR51F2, DRD2, OR1S1, OR2T6, OR4A16, PDHA2, OR5M10, HYDIN, GPR149, GOLGA6A, C1orf94, RP13-279N23.2, OR1M1, OR10H3, LYZL2, TAS1R2, BPIFB6, REXO1L6P, CSHL1,
SPATA31F2P, TGM7, PASD1, MUC17, OR2M3, OR2A2, CPNE9, OR2T7, GPRC6A, OR4F8P, OR52K1, FSHR, OR14C36, OR4F17, OR10H4, LRRC74A, XAGE1B, OR51T1, GOLGA6L6, CXorf66, OR52M1, ABCC12, KRTAP20-1, OR2M7, SLC6A18,
OR4K1, MROH2B, NXF2B, SATL1, VWA3A, OR5AR1, SPACA5, OR4F15, OR52D1, OR10A7, SAGE1, DSG4, SORCS3, SCN10A, KRTAP9-2, OR2V2, DCAF8L1, OR2F1, OR6Q1, ATP4A, CLCN1, OR1A1, OR4B1, OR51A7, OR52A1,
OR2M4, OR4C10P, MROH5, GAGE2E, CRISP1, DEFB116, ADGRG4, OR51I2, KIR3DP1, LGALS13, DEFB121, OR10H2, IL9RP2, SLC22A14, OR5L1, ITIH6, TGM6, NXF5, OR10G7, OR52K2, OR4D5, OR10H1, GOT1L1, KRTAP11-1, KPRP,
GOLGA6D, OR51D1, BPIFB3, SLC22A24, PRAMEF18, OR10G8, KRT3, OR11H2, OR7G1, FRG2EP, OR2T4, RPTN, OR2G3, OR5T2, GRID2, OR5T3, DEFB107B, ARSH, ZSWIM5P3, NBPF6, TAAR5, ATP13A5, OR1D5, OR10H5, TMEM132D,
SPATA16, GOLGA6C, KRTAP6-3, AMY2A, SPATA19, OR4C9P, RP11-626K17.5, DSPP, MYH6, ADAM30, SLC6A19, OR4C16, OR7E89P, FRMPD2B, OR5M1, PRR21, E2F6P4, C4orf51, TRIM42, OR7E99P, SSX4, SSX4B, OR4F4, OR11G2, NXPE4,
OR5K3, TNNI3, OR5L2, PRAMEF20, OR5T1, ZP4, SPATA31D1, CCDC63, DSCAM, GOLGA6B, OR10A3, OR4S2, OR4K17, DEFB103B, OR1J2, PRAMEF12, OR10G9, KRTAP6-1, TRPC7, CST9, COL6A5, OR2AG1, TAF1L, SPAG11A, OR4C3,
OR10Z1, OR52L1, POTEB3, OR10W1, SSX3, OPN4, OR7E116P, RP11-24M17.5, SMR3A, DEFB128, CT476828.11, CT476828.22, FXYD4, RP11-1379J22.7, HCN4, OR9A2, CT45A7, SPATA31C2, HCRTR2, RP11-652G5.1, MDGA2, OR4X2, SPATA31A1, FAM47B, OR6B3,
OR9Q2, CIB4, OR5AZ1P, CLCNKB, DNAI1, SSX8P, OR4M1, MTNR1A, KCNK18, OR5D18, OR5H14, KIF2B, C1QL4, OR11H12, DNAH2, SPATA31A6, CTD-2200P10.1, OR5H1, KRTAP10-4, OR5A1, OR2M1P, OR4L1, RP11-578F21.4, KIR2DP1, OR4K13

Transcription factor: NOBOX (NOBOX oogenesis homeobox)
